# maintenance of cell polarity

Organism: Homo sapiens
Source: miEAA, miRPathDB GO Biological process mature

microRNAs (1):
- hsa-miR-6732-5p
